# peeling skin syndrome

Organism: Homo sapiens
Source: Rat Genome Database disease ontology annotations
Evidence codes: EXP inferred from experiment

A skin disease that is characterized by the painless, continuous peeling of the top layer of skin.

Genes annotated directly (2):
- CDSN (corneodesmosin): EXP from CTD
- SERPINB8 (serpin family B member 8): EXP from CTD

Further genes annotated to more specific terms (5):
CAST, CSTA, FLG2, KRT2, TGM5

Identifier: DOID:0060283
Synonyms: deciduous skin; familial continuous generalized skin peeling; familial continuous skin peeling syndrome; keratolysis exfoliativa congenita; keratosis exfoliativa congenita; peeling skin disease
Parent terms: is a autosomal recessive disease; is a syndrome; is a Exfoliative Dermatitis; is a Genetic Skin Diseases
Child terms with annotated genes: peeling skin syndrome 1 (2); peeling skin syndrome 2 (1); peeling skin syndrome 4 (2); peeling skin syndrome 5 (1); peeling skin syndrome 6 (1); PLACK syndrome (1)
